RNA modification: abnormal
Nakaseomyces glabratus CBS 138, Candida Genome Database phenotype annotations

Covalent modification of a specified RNA; type of modification specified.

Genes whose perturbation gives this phenotype (1):
- IPI1 (Ipi1p): gain of function, haploid, classical genetics, accumulates unprocessed ITS2 PMID:39863615
